Gene set: Nephritis and nephropathy without mention of glomerulonephritis
Species: Homo sapiens
Database: Enrichr library PheWeb 2019
Set type: genes mapped to variants associated with a trait
Resource: http://pheweb.sph.umich.edu/

Genes (28):
- ADAMTSL1 (ADAMTS like 1)
- AKAP7 (A-kinase anchoring protein 7)
- ANAPC1 (anaphase promoting complex subunit 1)
- CACNA2D3 (calcium voltage-gated channel auxiliary subunit alpha2delta 3)
- CIBAR2 (CBY1 interacting BAR domain containing 2)
- EAF2 (ELL associated factor 2)
- ENSG00000262304
- FHIT (fragile histidine triad diadenosine triphosphatase)
- FRMD4A (FERM domain containing 4A)
- GABPB1 (GA binding protein transcription factor subunit beta 1)
- GOLGB1 (golgin B1)
- HDAC4 (histone deacetylase 4)
- ILDR1 (immunoglobulin like domain containing receptor 1)
- ISX (intestine specific homeobox)
- IVNS1ABP (influenza virus NS1A binding protein)
- LINC00908 (long independently transcribed non-coding RNA 908)
- LMO3 (LIM domain only 3)
- MGST1 (microsomal glutathione S-transferase 1)
- MKI67 (marker of proliferation Ki-67)
- NELL2 (neural EGFL like 2)
- NPAS3 (neuronal PAS domain protein 3)
- PAMR1 (peptidase domain containing associated with muscle regeneration 1)
- PRKN (parkin RBR E3 ubiquitin protein ligase)
- SLC15A2 (solute carrier family 15 member 2)
- TDRD5 (tudor domain containing 5)
- TMEFF2 (transmembrane protein with EGF like and two follistatin like domains 2)
- TRPV3 (transient receptor potential cation channel subfamily V member 3)
- WDR11 (WD repeat domain 11)
